isolated neonatal sclerosing cholangitis
Homo sapiens, GenCC gene-disease validity submissions

Identifier: MONDO:0018816

Genes (1):
- DCDC2 (doublecortin domain containing 2): strong (autosomal recessive, Labcorp Genetics (formerly Invitae)) PMID:25557784 PMID:27319779; supportive (autosomal recessive, Orphanet) PMID:27319779 PMID:27469900
